Gene set: Abnormal Trophoblast Giant Cell Morphology MP:0005033
Species: Mus musculus
Database: Enrichr library MGI Mammalian Phenotype Level 4 2024
Set type: genes associated with a phenotype
Resource: http://www.informatics.jax.org/

Genes (45):
- Lonp1 (lon peptidase 1, mitochondrial)
- Ssb (small RNA binding exonuclease protection factor La)
- Ldoc1 (regulator of NFKB signaling)
- Mecr (mitochondrial trans-2-enoyl-CoA reductase)
- Fzr1 (fizzy and cell division cycle 20 related 1)
- Trrap (transformation/transcription domain-associated protein)
- Tfap2c (transcription factor AP-2, gamma)
- Enpp2 (ectonucleotide pyrophosphatase/phosphodiesterase 2)
- Pitrm1 (pitrilysin metallepetidase 1)
- H13 (histocompatibility 13)
- Zpr1 (ZPR1 zinc finger)
- Pmm2 (phosphomannomutase 2)
- Med23 (mediator complex subunit 23)
- Arnt (aryl hydrocarbon receptor nuclear translocator)
- Pnpla6 (patatin-like phospholipase domain containing 6)
- Cul3 (cullin 3)
- Syde1 (synapse defective 1, Rho GTPase, homolog 1 (C. elegans))
- Hand1 (heart and neural crest derivatives expressed 1)
- Csnk2b (casein kinase 2, beta polypeptide)
- Mtor (mechanistic target of rapamycin kinase)
- Aurkb (aurora kinase B)
- Recql4 (RecQ protein-like 4)
- Med1 (mediator complex subunit 1)
- Ets2 (Ets proto-oncogene 2, transcription factor)
- Denr (density-regulated protein)
- Senp2 (SUMO/sentrin specific peptidase 2)
- Pbrm1 (polybromo 1)
- Snx13 (sorting nexin 13)
- Krt8 (keratin 8)
- Smchd1 (SMC hinge domain containing 1)
- Cdk12 (cyclin dependent kinase 12)
- Rptor (regulatory associated protein of MTOR, complex 1)
- Nrbp1 (nuclear receptor binding protein 1)
- Csde1 (cold shock domain containing E1, RNA binding)
- Elf5 (E74-like factor 5)
- Itgb3 (integrin beta 3)
- Ddx3x (DEAD box helicase 3, X-linked)
- Erf (Ets2 repressor factor)
- Egln1 (egl-9 family hypoxia-inducible factor 1)
- Frs2 (fibroblast growth factor receptor substrate 2)
- Cdkn1c (cyclin dependent kinase inhibitor 1C)
- Spint1 (serine protease inhibitor, Kunitz type 1)
- Pparg (peroxisome proliferator activated receptor gamma)
- Esrrb (estrogen related receptor, beta)
- Ncoa6 (nuclear receptor coactivator 6)
